Organism: Homo sapiens
Source: Harmonizome dataset Reactome Pathways 2024
Set type: pathway
Association: protein-pathway associations from curated pathways
Measurement: association by literature curation

Genes (15):
ADAM10, ADAM17, DLL1, DLL4, JAG1, JAG2, MIB1, MIB2, NEURL1, NEURL1B, NOTCH1, RPS27A, UBA52, UBB, UBC

Gene list: Constitutive Signaling by NOTCH1 HD Domain Mutants
Link: https://reactome.org/PathwayBrowser/#/R-HSA-2691232
